Cerebral Astrocytoma
Homo sapiens, DisGeNET, curated associations

UMLS: C0750935
Class: Neoplastic Process

Associated genes (25):
- ACVR1 (activin A receptor type 1): score 0.30; CTD; 1 papers
- AR (androgen receptor): score 0.30; CTD; 1 papers
- BRAF (B-Raf proto-oncogene, serine/threonine kinase): score 0.30; CTD; 1 papers
- ESR1 (estrogen receptor 1): score 0.30; CTD; 1 papers
- ESR2 (estrogen receptor 2): score 0.30; CTD; 1 papers
- FGFR1 (fibroblast growth factor receptor 1): score 0.30; CTD; 1 papers
- HGF (hepatocyte growth factor): score 0.30; CTD; 1 papers
- HIF1A (hypoxia inducible factor 1 subunit alpha): score 0.30; CTD; 1 papers
- KRAS (KRas proto-oncogene, GTPase): score 0.30; CTD; 1 papers
- MET (MET proto-oncogene, receptor tyrosine kinase): score 0.30; CTD; 1 papers
- MMP3 (matrix metallopeptidase 3): score 0.30; CTD; 1 papers
- MMP9 (matrix metallopeptidase 9): score 0.30; CTD; 1 papers
- NF1 (neurofibromin 1): score 0.30; CTD; 2 papers
- NOTCH1 (notch receptor 1): score 0.30; CTD; 1 papers
- NOTCH2 (notch receptor 2): score 0.30; CTD; 1 papers
- NTRK2 (neurotrophic receptor tyrosine kinase 2): score 0.30; CTD; 1 papers
- PTPN11 (protein tyrosine phosphatase non-receptor type 11): score 0.30; CTD; 1 papers
- NCOA3 (nuclear receptor coactivator 3): score 0.30; CTD; 1 papers
- LATS1 (large tumor suppressor kinase 1): score 0.30; CTD; 1 papers
- NDRG1 (N-myc downstream regulated 1): score 0.30; CTD; 1 papers
- DLL3 (delta like canonical Notch ligand 3): score 0.30; CTD; 1 papers
- HEY1 (hes related family bHLH transcription factor with YRPW motif 1): score 0.30; CTD; 1 papers
- HEY2 (hes related family bHLH transcription factor with YRPW motif 2): score 0.30; CTD; 1 papers
- LATS2 (large tumor suppressor kinase 2): score 0.30; CTD; 1 papers
- KIAA1549 (KIAA1549): score 0.30; CTD; 1 papers
